# Lyme Neuroborreliosis

Organism: Homo sapiens
Source: Harmonizome dataset DisGeNET Gene-Disease Associations
Set type: disease
Association: gene-disease associations curated from genetic association studies
Measurement: genetic association by data aggregation from genome-wide association and other genetic association studies

Genes (11):
ALB ATF7IP CCL2 CXCL13 FOLR2 HLA-DRB1 IFNG IL17A IL1B RBM45 TACR1

Link: https://www.disgenet.org/browser/0/1/0/C0752235
